Phenotype: Focal white matter lesions
Species: Homo sapiens
Database: Human Phenotype Ontology gene annotations
Identifier: HP:0007042
Parent terms: is a Abnormal cerebral white matter morphology
Child terms with annotated genes: Focal hyperintensity of cerebral white matter on MRI (2); Focal hypointensity of cerebral white matter on MRI (2)

Genes with this phenotype in their diseases (12):
- ADNP (activity dependent neuroprotector homeobox): Helsmoortel-Van der Aa syndrome (ORPHA:404448, occasional)
- MTOR (mechanistic target of rapamycin kinase): Focal Cortical Dysplasia of Taylor (OMIM:607341)
- MTRFR (mitochondrial translation release factor in rescue): Autosomal recessive spastic paraplegia type 55 (ORPHA:320375, frequent)
- PIK3C2A (phosphatidylinositol-4-phosphate 3-kinase catalytic subunit type 2 alpha): Oculoskeletodental syndrome (ORPHA:557003, occasional)
- POLG (DNA polymerase gamma, catalytic subunit): Autosomal dominant progressive external ophthalmoplegia (ORPHA:254892, occasional)
- POLG2 (DNA polymerase gamma 2, accessory subunit): Autosomal dominant progressive external ophthalmoplegia (ORPHA:254892, occasional)
- RNASET2 (ribonuclease T2): cystic leukoencephalopathy without megalencephaly (OMIM:612951)
- RRM2B (ribonucleotide reductase regulatory TP53 inducible subunit M2B): Autosomal dominant progressive external ophthalmoplegia (ORPHA:254892, occasional)
- SLC25A4 (solute carrier family 25 member 4): Autosomal dominant progressive external ophthalmoplegia (ORPHA:254892, occasional)
- TSC1 (TSC complex subunit 1): Focal Cortical Dysplasia of Taylor (OMIM:607341)
- TSC2 (TSC complex subunit 2): Focal Cortical Dysplasia of Taylor (OMIM:607341)
- TWNK (twinkle mtDNA helicase): Autosomal dominant progressive external ophthalmoplegia (ORPHA:254892, occasional)

Further genes annotated to more specific terms (3):
PDP1 TREX1 ZEB2
